Kinase: CSF1R (colony stimulating factor 1 receptor)
Organism: Homo sapiens
Source: KEA3, NetworKIN library
Content: substrates predicted by NetworKIN

Predicted substrates (56):
- FOS (Fos proto-oncogene, AP-1 transcription factor subunit)
- SMURF1 (SMAD specific E3 ubiquitin protein ligase 1)
- SOS1 (SOS Ras/Rac guanine nucleotide exchange factor 1)
- EPN2 (epsin 2)
- MYO18A (myosin XVIIIA)
- HDLBP (high density lipoprotein binding protein)
- EPOR (erythropoietin receptor)
- BCAR1 (BCAR1 scaffold protein, Cas family member)
- CSF2RB (colony stimulating factor 2 receptor subunit beta)
- CBL (Cbl proto-oncogene)
- ARHGEF7 (Rho guanine nucleotide exchange factor 7)
- RASA1 (RAS p21 protein activator 1)
- ADRB2 (adrenoceptor beta 2)
- SH3GL1 (SH3 domain containing GRB2 like 1, endophilin A2)
- INPP5D (inositol polyphosphate-5-phosphatase D)
- EGF (epidermal growth factor)
- IL33R (interleukin 33 receptor)
- MIXL1 (Mix paired-like homeobox)
- GRB2 (growth factor receptor bound protein 2)
- PIK3R1 (phosphoinositide-3-kinase regulatory subunit 1)
- FCER1G (Fc epsilon receptor Ig)
- CD86 (CD86 molecule)
- ESR2 (estrogen receptor 2)
- CBLC (Cbl proto-oncogene C)
- CBLB (Cbl proto-oncogene B)
- BCR (BCR activator of RhoGEF and GTPase)
- SLK (STE20 like kinase)
- YES1 (YES proto-oncogene 1, Src family tyrosine kinase)
- PTPN1 (protein tyrosine phosphatase non-receptor type 1)
- FYN (FYN proto-oncogene, Src family tyrosine kinase)
- IRS2 (insulin receptor substrate 2)
- ITGB3 (integrin subunit beta 3)
- SRC (SRC proto-oncogene, non-receptor tyrosine kinase)
- EPN1 (epsin 1)
- VAV3 (vav guanine nucleotide exchange factor 3)
- NPM1 (nucleophosmin 1)
- JUN (Jun proto-oncogene, AP-1 transcription factor subunit)
- TRAF6 (TNF receptor associated factor 6)
- LCP1 (lymphocyte cytosolic protein 1)
- SH3GL2 (SH3 domain containing GRB2 like 2, endophilin A1)
- SH2B3 (SH2B adaptor protein 3)
- CSF1R (colony stimulating factor 1 receptor)
- EPS15 (epidermal growth factor receptor pathway substrate 15)
- GRAP2 (GRB2 related adaptor protein 2)
- ITGAV (integrin subunit alpha V)
- TNFRSF8 (TNF receptor superfamily member 8)
- SOCS3 (suppressor of cytokine signaling 3)
- INPPL1 (inositol polyphosphate phosphatase like 1)
- EPN3 (epsin 3)
- LYN (LYN proto-oncogene, Src family tyrosine kinase)
- VAV1 (vav guanine nucleotide exchange factor 1)
- TYROBP (transmembrane immune signaling adaptor TYROBP)
- CD34 (CD34 molecule)
- PIK3R2 (phosphoinositide-3-kinase regulatory subunit 2)
- SH3GLB2 (SH3 domain containing GRB2 like, endophilin B2)
- STAT5A (signal transducer and activator of transcription 5A)
